GLRX2
Homo sapiens, Harmonizome dataset Pathway Commons Protein-Protein Interactions

glutaredoxin 2. The protein encoded by this gene is a member of the glutaredoxin family of proteins, which maintain cellular thiol homeostasis. These proteins are thiol-disulfide oxidoreductases that use a glutathione-binding site and one or two active cysteines in their active site. This gene undergoes alternative splicing to produce multiple isoforms, one of which is ubiquitously expressed and localizes to mitochondria, where it functions in mitochondrial redox homeostasis and is important for the protection against and recovery from oxidative stress. Other isoforms, which have more restrictive expression patterns, show cytosolic and nuclear localization, and are thought to function in cellular differentiation and transformation, possibly with a role in tumor progression. [provided by RefSeq, Aug 2011] (NCBI Entrez Gene Database, 51022)

Link: http://www.ncbi.nlm.nih.gov/gene/51022
Set type: interacting protein
Association: protein-protein associations from low-throughput or high-throughput protein-protein interaction data
Measurement: association by data aggregation

Genes (2):
BAG3, TXNRD1
